blue sensitive photoreceptor cell
Danio rerio, FishEnrichr library Phenotype GeneRIF Predicted zscore

Set type: genes predicted for the term from their co-expression with genes already linked to it

Genes (62):
myh10 met col18a1a jam3b vsx1 col4a5 yap1 wls ewsr1a isl2a hmx1 prnpa fzd7a six3b dcaf7 myo1b ajuba dld gspt1l smo isl1a opn1lw2 gbx2 bdh2 arf1
hs3st3l wnt5b fgfr1a rax tfap2c boc rho cdh2 six6b opn1sw2 akt2 nme2a igf2bp1 lfng calb2b ephb4b sox5 ndrg1b amotl2a lamb1a tfap2a vangl2 otx2b vsx2 pard6gb
pcdh18b elovl4b znf503 smarca4a gpc4 nog1 pax6b rbp3 fezf2 fgf10a cep290 ybx1
